Organism: Homo sapiens
Source: ChEA3 tissue library, adipose
Content: genes co-expressed with the factor in samples of this tissue

Co-expressed genes (300):
SLC35B2, ZMYND19, SPINDOC, NCDN, TRAF7, NACC1, TRAF4, B3GNT9, ZNF668, SLC35A2, NAT14, SEC61A1, B3GALT6, ZNF408, CANT1, FBXW9, YIF1B, SIGMAR1, TMEM115, CBX8, XXYLT1, CPLANE2, AP2S1, KTI12, KCTD5,
GPSM1, YIF1A, TM9SF1, LRRC42, BLOC1S4, NTMT1, CHPF2, LRRC41, GJD3, AP2A1, SERPINH1, PDLIM4, RIC8A, LMAN2, SEC13, LRRC59, PHF23, TLCD3A, ALDH18A1, PRMT6, FAM53A, PPP5C, ATAD3A, GNB1L, TBL2,
CCNE1, NAB2, DVL2, TTLL12, AP1S1, PIK3R2, TOMM34, CERCAM, ZNF628, SCYL1, FKRP, CBX4, P4HB, B4GALT3, SNPH, VAX2, CKAP4, ERCC2, PGAP6, DDOST, COPG1, ZNF497, RPUSD1, FARSA, NRSN2,
PPP1R14B, SHMT2, NCLN, TIGD5, AEN, SLC27A4, ZNF771, SURF4, MAP6D1, SIRT6, CFAP119, P3H1, ARHGAP39, ST6GALNAC4, KCTD17, PYCR1, RAB34, TNFRSF10B, MIF, SESN2, GALNT2, MAPK12, DNAAF5, ALG1, PGAM1,
VARS1, HPS6, NT5DC2, BBC3, NCS1, TMEM198, TMEM250, SHISA4, CHPF, TBL3, GPC1, FAAP100, NIPSNAP1, FOXD1, ZNF837, SNAP47, MYDGF, MBOAT7, USP35, KLF16, TWNK, TEKTIP1, SPRN, PARS2, AP3D1,
TPRA1, SEPTIN9, SLC66A1, SPSB2, MAGED1, MPG, DOLPP1, POPDC3, B9D1, SMPD1, B3GAT3, CD276, SZRD1, SPATA2, MINAR1, TLCD1, DDA1, WASF1, NOL6, BAX, PLOD1, CCDC71, DPP3, ALG3, JPT1,
ABHD8, RNF40, IRAK1, VPS18, DAPK3, PSMD3, YIPF2, RUVBL1, POLR3D, MANF, LLGL1, CHST10, EIF5A, DOLK, SOX12, EVI5L, REXO4, RAB11FIP5, PYCR3, ENTR1, CDK5, RAVER1, UBTD1, P3H4, GEMIN7,
NOC2L, CENPBD2P, SH3GL1, LRRC8E, MYPOP, SH3BP5L, UCK2, ZNHIT2, ARHGEF18, ALG2, UBFD1, GPX7, FKBP10, GOT2, PRDX4, PTPA, ABHD16B, SPHK2, IPO4, RHBDL1, HARBI1, EFNA4, TXLNA, POFUT2, LONP1,
COLGALT1, SCARF2, ADAT3, MRM1, CARM1, PLOD3, CCDC78, DDX31, CDR2L, TM9SF4, TSEN34, SLX9, IGF2BP2, TOR1A, FNDC10, WDR46, RAN, CDKN2A, PUSL1, TMEM185B, ZDHHC5, FIBP, TEDC2, PVR, CDK4,
PUF60, DDX49, AJM1, VPS37D, HAGHL, VASN, PPAN, MGAT4B, RPS19, QSOX1, RPN2, SLC3A2, ARSJ, UBE2Z, DOHH, SPATC1L, NUDT11, HIRA, GMPPA, ITM2C, POP7, BRSK1, SLC4A2, PITPNM1, DNAAF2,
SLC52A2, SLC1A5, DPH2, TMEM217, P3H3, RPL26L1, MAGED4B, MAP2K2, EMILIN1, PPP2R1A, HSPBP1, SSR4, TOB2P1, BASP1, DEPDC7, POGLUT2, ZNF579, MAGED4, PIERCE1, ZNF425, IRF2BP1, KIF3C, SSR4P1, CNP, PTDSS2,
NXT1, G6PD, SLC38A12, CDCA4, ALKBH5, CBX6, CHST14, THOP1, AHCY, DNAAF8, ASB6, BOP1, CBARP, MRGBP, ECE2, ERGIC1, DIABLO, ABCF2, APEX2, TMEM177, DPCD, RAI14, SRPRB, PRAF2, CCT3

Transcription factor: ELK1 (ETS transcription factor ELK1)
